# diphthine methylesterase activity

Organism: Macaca mulatta
Source: Gene Ontology annotations
Aspect: molecular function
Evidence codes: IEA electronic annotation

Catalysis of the reaction: diphthine methyl ester + H2O = diphthine + H+ + methanol.

Genes annotated directly (1):
- DPH7 (diphthamide biosynthesis 7): enables, IEA

Identifier: GO:0061685
Parent terms: is a carboxylic ester hydrolase activity
